Meretrix lusoria: curated Gene Ontology annotations
Source: UniProt-GOA
Evidence codes: IDA direct assay; ISS sequence or structural similarity

chitinase activity (molecular function, GO:0004568)
- P86383 (Lysozyme): enables, IDA PMID:24200802

lysozyme activity (molecular function, GO:0003796)
- P86383: enables, IDA PMID:24200802

extracellular region (cellular component, GO:0005576)
- P86383: located in, ISS
